Coronary Disease
Homo sapiens, Enrichr library PhenGenI Association 2021

Set type: genes mapped to variants associated with a trait
Resource: https://www.ncbi.nlm.nih.gov/gap/phegeni

Genes (345):
QKI, PLPP3, VDAC1P12, LPA, UBA52P6, PGBD4P8, JCAD, WDR12, RNU7-2P, CTR9, SMARCA4, FTO, RNA5SP93, IL10RA, CLASP1, BSND, LINC00310, DMRTA1, SEZ6L, HSP90AA4P, GPRIN3, CAMTA1, MIR5702, BUD13, GOLPH3,
BCL2L11, TRQ-TTG9-1, TCF21, EEF1A1P43, BACH2, SGCG, ATP8B1, PPIAP23, RPS12P24, HEMGN, LINC00379, ADAMTS7, RPS18P10, TSPAN11, MTHFD1L, RBBP4, MX1, CRYGN, RNA5SP472, PHACTR1, PDE4A, TMEM132E, IMPDH1P7, CDKN2B-AS1, CALCRL,
TMEM169, TOMM22P6, APOC1, SLC22A3, ETAA1, HACE1, ZBP1, FLJ46284, FLT1, DGKB, TRK-CTT1-2, OR7E116P, BSX, MIR1255B1, MRPL51P1, EEF1A1P20, AUTS2, INPP5D, LPIN3, WDR86-AS1, MIR4719, MCTP2, LIPA, LOC101928694, RPL13AP7,
PPP1R12B, LINC00472, BMP2, MIR4785, OR51A7, CYP1A2, PDE10A, ZCCHC8, MIA3, BARHL2, SGMS2, MTL3P, SALL3, FERD3L, LOC401478, ZNF326, BDKRB1, TTC29, NRBP1, NLRP1, IL6R, SLC39A8, ASIC2, CTNNA3, RPS18P13,
STIM2, SNCA, RXRA, MTND1P22, MDGA2, MRAS, VN2R20P, ABO, CWC27, TTC41P, XRCC5, SUMO2P5, MTCO3P1, TMPRSS13, BRK1P2, CTNND2, ICE1, FADS1, KIF26B, ASZ1, FNDC1, LINC00841, SLC30A3, PTPRD, TPRG1,
TRIB1, CASC15, C1D, POLR1F, ZMYND8, MIR8062, LOC102724053, PSMC6P2, ACTN1-DT, TEAD4, TTC4P1, SAXO6, VEGFA, THEMIS3P, HSPA8P12, ACAD10, RPS12P10, CERT1, LINC02113, LPL, LINC00871, EIF2S2P7, OSR1, NPM1P10, CHRDL1,
NFIA, DNM1P37, ZBTB5, MTHFD2P5, LINC00457, BTD, RNA5SP87, SMC2, RNA5SP489, POM121L12, WDR11, ANKS1A, TMPRSS2, COL4A1, GUCY1A1, RNU6ATAC, MRPS36P1, NEBL-AS1, RPL19P16, GCKR, HCG27, TANK, BRAP, HLA-C, TWIST1,
RPL35AP, AKR1B10P2, RPA1, RNU6-15P, RPL30P9, RNA5SP291, FN1, CXCL12, STK32B, FHL5, CDH13, PARVB, RBFOX1, SUGP1, CYP1A1, RPL23AP81, CTXN3, PCSK9, TFPI, EBF2, HJV, PCNX2, MTND1P36, CELSR2, RPL34P23,
AP3B1, LRFN2, ZNF581, TRC-ACA1-1, CICP17, CNNM2, MIR548Z, DNAH2, PAPSS1, PLCG1, PSRC1, SAMM50, CAPN8, CKS1BP1, PTPRE, KRT19P1, PECAM1, LIPC, TFEB, RPS7P8, CISD1P1, CUX2, WSCD1, RASSF3, TCF7L2,
RPL6P5, ABCA12, LPAR3, RNA5SP326, SEMA5B, KCNE2, LINC01512, CCT6B, TRH-GTG1-1, PITX2, ASB2, LINC00861, RPS3AP23, ZNF580, HECTD4, LGI2, SORCS3-AS1, BCL3, MIR548G, RPL27P10, MON1B, LINC01533, POLK, CLMN, GRM7,
AKR1B1P6, TRK-CTT2-1, FMN2, MIR4801, SPRY4, RPL15P15, ATP8B4, ATXN1, BCAP29, MAML3, LINC01029, ACTBP2, MYL2, GRIA1, TENT5A, RMST, SIK3, RPS26P10, RALYL, PRRC1, OTOL1, EDNRA, ZFHX3, ACTN1, KAZN,
MIR297, EGFEM1P, SMAD3, APOB, ANP32B, SNX7, SORCS3, COL5A1, RPL18P11, CETP, TARID, GRHL1, HMGCR, COL4A2, HERPUD1, SEPTIN2P1, MIR4669, POC5, HMGB3P3, C6orf118, MAPRE1P1, RPL10L, RPL13AP24, UBE2Q2P1, UBE2Z,
DENND1A, PRMT5P1, FTH1P3, LINC00547, ALDH2, DIRAS2, WWOX, ITPK1, NDE1P1, MRPS35P1, TDRD15, ZPR1, ST3GAL4, ELOCP3, DNAJC5B, SMG6, TSBP1, ARRDC2, HSP90AB7P, HNF1A, LINC00380, HHIPL1, STAB2, BAZ1B, PCLO,
HLA-DQB1, PLPPR5, NYAP2, NRXN3, LINC00941, SSX2IP, ATXN2, NFKB1, ATP2B1, MIR4693, CCDC185, IBTK, RAI1, SURF6, LPAL2, ZC3HC1, SH2B3, SIK2, HMGN1P19, MAPKAPK5P1
